GO Biological Process Annotations 2023
Organism: Homo sapiens
Source: Harmonizome
curated annotations of genes with biological processes

## response to luteinizing hormone
Any process that results in a change in state or activity of a cell or an organism (in terms of movement, secretion, enzyme production, gene expression, etc.) as a result of a luteinizing hormone stimulus. (Gene Ontology, GO_0034699)
Genes: LHCGR, TGFBR3

## regulation of phospholipid scramblase activity
Any process that modulates the frequency, rate or extent of phospholipid scramblase activity. (Gene Ontology, GO_1900161)
Genes: PRKCD

## lens fiber cell morphogenesis
The process in which the structures of a lens fiber cell are generated and organized. This process occurs while the initially relatively unspecialized cell is acquiring the specialized features of a lens fiber cell. A lens fiber cell is any of the elongated, tightly packed cells that make up the bulk of the mature lens in a camera-type eye. (Gene Ontology, GO_0070309)
Genes: ABI2, ATF4, EPHA2, PROX1

## D-serine transport
The directed movement of D-serine, the D-enantiomer of 2-amino-3-hydroxypropanoic acid, into, out of or within a cell, or between cells, by means of some agent such as a transporter or pore. (Gene Ontology, GO_0042942)
Genes: SLC7A10

## response to oxygen-glucose deprivation
Genes: TSC1

## sphinganine-1-phosphate biosynthetic process
The chemical reactions and pathways resulting in the formation of sphinganine-1-phosphate, the phosphorylated derivative of D-erythro-2-amino-1,3-octadecanediol. (Gene Ontology, GO_0006669)
Genes: SPHK2

## positive regulation of gamma-aminobutyric acid secretion
Any process that activates or increases the frequency, rate or extent of the regulated release of gamma-aminobutyric acid. (Gene Ontology, GO_0014054)
Genes: TRH

## response to singlet oxygen
Genes: FYN

## neuropilin signaling pathway
A series of molecular signals initiated by the binding of an extracellular ligand to an neuropilin protein on the surface of a target cell, followed by transmission of the signal, and ending with regulation of a downstream cellular process, e.g. transcription. (Gene Ontology, GO_0038189)
Genes: ABL1, CDC42, NELL1, VEGFA

## globoside biosynthetic process
The chemical reactions and pathways resulting in the formation of a ceramide with a core structure of GalNAc-beta-(1->3)-Gal-alpha-(1->4)-Glc(I). (Gene Ontology, GO_0001576)
Genes: ST3GAL2

## oxidative stress-induced premature senescence
A cellular senescence process associated with the dismantling of a cell as a response to oxidative stress, e.g. high levels of reactive oxygen species, such as superoxide anions, hydrogen peroxide, and hydroxyl radicals. (Gene Ontology, GO_0090403)
Genes: BMAL1, PLA2R1, TP53, WNT16

## GMP catabolic process
The chemical reactions and pathways resulting in the breakdown of GMP, guanosine monophosphate. (Gene Ontology, GO_0046038)
Genes: HPRT1, PRTFDC1

## cellular response to vitamin
Any process that results in a change in state or activity of a cell (in terms of movement, secretion, enzyme production, gene expression, etc.) as a result of a vitamin stimulus. (Gene Ontology, GO_0071295)
Genes: FES, FOLR1, GAS6, POSTN, SFRP1

## positive regulation of microglial cell migration
Genes: CCL3, CSF1, CX3CL1, P2RX4, P2RY12, TREM2

## disaccharide biosynthetic process
The chemical reactions and pathways resulting in the formation of disaccharides, sugars composed of two monosaccharide units. (Gene Ontology, GO_0046351)
Genes: B4GALT1, FBP1, KHSRP

## negative regulation of eosinophil activation
Any process that stops, prevents or reduces the frequency, rate or extent of eosinophil activation. (Gene Ontology, GO_1902567)
Genes: CCR2, CD300A

## positive regulation of caveolin-mediated endocytosis
Any process that activates or increases the frequency, rate or extent of caveolin-mediated endocytosis. (Gene Ontology, GO_2001288)
Genes: CLN3, NEDD4L

## external genitalia morphogenesis
The process in which the anatomical structures of the external genitalia are generated and organized. The external genitalia are the outer sex organs, such as the penis or vulva in mammals. (Gene Ontology, GO_0035261)
Genes: NIPBL

## GDP-L-fucose biosynthetic process
The chemical reactions and pathways resulting in the formation of GDP-L-fucose, a substance composed of L-fucose in glycosidic linkage with guanosine diphosphate. (Gene Ontology, GO_0042350)
Genes: FCSK, GFUS, GMDS

## nucleoside transport
The directed movement of a nucleoside, a nucleobase linked to either beta-D-ribofuranose (ribonucleoside) or 2-deoxy-beta-D-ribofuranose, (a deoxyribonucleotide), into, out of or within a cell, or between cells, by means of some agent such as a transporter or pore. (Gene Ontology, GO_0015858)
Genes: SLC28A2, SLC28A3, SLC29A1, SLC29A2, SLC29A3, SLC29A4

## lateral sprouting from an epithelium
The process in which a branch forms along the side of an epithelium. (Gene Ontology, GO_0060601)
Genes: CELSR1, FGFR2

## establishment of RNA localization to telomere
Genes: ATM, ATR

## positive regulation of neutrophil activation
Genes: CD177, ITGAM, ITGB2, PLPP6

## cellular lipid biosynthetic process
The chemical reactions and pathways resulting in the formation of lipids, as carried out by individual cells. (Gene Ontology, GO_0097384)
Genes: AGPS, DHRS7B, FAR1, GNPAT, PEX7, PEDS1

## male germ-line stem cell asymmetric division
The self-renewing division of a germline stem cell in the male gonad, to produce a daughter stem cell and a daughter germ cell, which will divide to form the male gametes. (Gene Ontology, GO_0048133)
Genes: ING2

## regulation of isoprenoid metabolic process
Any process that modulates the frequency, rate or extent of the chemical reactions and pathways involving isoprenoids. (Gene Ontology, GO_0019747)
Genes: NPC2

## myoblast fate commitment
The process in which the developmental fate of a cell becomes restricted such that it will develop into a myoblast. A myoblast is a mononucleate cell type that, by fusion with other myoblasts, gives rise to the myotubes that eventually develop into skeletal muscle fibers. (Gene Ontology, GO_0048625)
Genes: EPAS1, IFRD1, TCF7L2

## lipoxin B4 biosynthetic process
The chemical reactions and pathways resulting in the formation of lipoxin B4. Lipoxin B4 is a C20 hydroxy fatty acid having (5S)-, (14R)- and (15S)-hydroxy groups as well as (6E)- (8Z)-, (10E)- and (12E)-double bonds. (Gene Ontology, GO_2001306)
Genes: ALOX12

## stem cell fate commitment
Genes: WNT8A

## protein C-linked glycosylation via 2'-alpha-mannosyl-L-tryptophan
The glycosylation of a peptidyl-tryptophan residue by the transfer of alpha-mannopyranose from dolichyl-activated mannose to the indole ring. (Gene Ontology, GO_0018406)
Genes: DPM3, DPY19L1, DPY19L2, DPY19L2P2, DPY19L3, DPY19L4

